inclusion body myositis
Saccharomyces cerevisiae S288C, Alliance of Genome Resources disease annotations

A myositis that is characterized by late onset of skeletal muscle inflammation, weakness, and atrophy with cytoplasmic granules and vacuoles in the muscle.

Identifier: DOID:3429
Synonyms: Hereditary Inclusion Body Myopathy; HIBM; IBM; inclusion body myositides; sporadic inclusion body myopathy; sporadic inclusion body myositis
Parent terms: is a myositis
Child terms with annotated genes: inclusion body myopathy with Paget disease of bone and frontotemporal dementia (4); congenital myopathy 6 (1)
Evidence codes: IEA electronic annotation

Associated genes (5):
- CDC48 (AAA family ATPase CDC48): implicated via orthology, IEA based on VCP (Hsa)
- HRR25 (serine/threonine protein kinase HRR25): marker via orthology, IEA based on CSNK1A1 (Hsa)
- MYO1 (myosin 1): implicated via orthology, IEA based on MYH2 (Hsa), Mhc (Dme)
- SOD2 (superoxide dismutase SOD2): implicated via orthology, IEA based on SOD2 (Hsa)
- TUB4 (gamma-tubulin): implicated via orthology, IEA based on TUBG1 (Hsa)

Further genes annotated to more specific terms (3):
HRP1 NOP13 RPT6
